trans-synaptic signaling by endocannabinoid, modulating synaptic transmission
Canis lupus familiaris, Gene Ontology annotations

Cell-cell signaling between presynapse and postsynapse, via the release and reception of endocannabinoid ligands, that modulates the synaptic transmission properties of the synapse.

Identifier: GO:0099553
Parent terms: is a trans-synaptic signaling by endocannabinoid; is a trans-synaptic signaling by lipid, modulating synaptic transmission
Aspect: biological process
Evidence codes: IEA electronic annotation

Genes annotated directly (2):
- CNR2 (cannabinoid receptor 2): involved in, IEA
- F2R (coagulation factor II thrombin receptor): involved in, IEA
